Organism: Homo sapiens
Source: Probes & Drugs

Targets (8):
- AMPC: biochemical pActivity 4.25
- BLM (BLM RecQ like helicase): biochemical pActivity 4.6
- DNMT1 (DNA methyltransferase 1): biochemical pActivity 5.37
- FFP: biochemical pActivity 4.3
- KMT2A (lysine methyltransferase 2A): biochemical pActivity 4.6
- MEN1 (menin 1): biochemical pActivity 4.6
- TGR: biochemical pActivity 4.85
- USP2 (ubiquitin specific peptidase 2): biochemical pActivity 4.9

Compound: PD227916
